riboflavin kinase activity
Arabidopsis thaliana, Gene Ontology annotations

Catalysis of the reaction: ATP + riboflavin = ADP + FMN + 2 H+.

Identifier: GO:0008531
Parent terms: is a kinase activity; is a phosphotransferase activity, alcohol group as acceptor
Aspect: molecular function
Evidence codes: EXP inferred from experiment; IBA biological aspect of ancestor; IDA direct assay; IEA electronic annotation

Genes annotated directly (1):
- FMN/FHY (riboflavin kinase/FMN hydrolase): enables, IDA PMID:16183635; EXP PMID:22002057; IEA; IBA
